# lymphatic endothelial cell migration

Organism: Danio rerio
Source: ZFIN single-gene phenotypes, by affected structure or process
Aspect: biological process

The orderly movement of a lymphatic endothelial cell from one site to another in the wall of a lymphatic vessel.

Genes whose perturbation gives this phenotype (2):
- mir126a (microRNA 126a): (disrupted) y1Tg + MO1-mir126a ZDB-PUB-161030-17
- svep1 (sushi, von Willebrand factor type A, EGF and pentraxin domain containing 1): (disrupted) svep1<hu4767/hu4767>; y1Tg ZDB-PUB-170210-6

Identifier: GO:1904977
Parent terms: is a endothelial cell migration; part of lymph vessel morphogenesis
